# Metachondromatosis ORPHA:2499

Organism: Homo sapiens
Source: Enrichr library Orphanet Augmented 2021
Set type: genes associated with a disease
Resource: http://www.orphadata.org/

Genes (101):
ACACA, ANKIB1, ANLN, ARHGAP35, ATP2A2, BAZ1B, BPNT2, CAMSAP2, CAND1, CANX, CAPRIN1, CBX5, CDC27, CKAP5, CLTC, CSE1L, CSNK2A1, DLG1, DNM1L, DPY19L4, DST, DYNC1H1, EHBP1, EIF3A, ENAH,
EPRS1, EXOC5, FAM20B, FAT1, FBXW11, FKTN, GPAM, GTF3C4, HECTD1, HLTF, HOMER1, HSP90AA1, HSPA4, HSPA9, IARS1, IPO5, IPO7, KCTD3, KIF5B, KLHL23, KTN1, LARP4, LRP6, LRPPRC, MAP4K3,
MIB1, MTMR2, NAA15, NCKAP1, NDUFS1, NF1, NUCKS1, OPA1, PALS1, PANK3, PIK3C2A, PPFIBP1, PREPL, PRKCI, PRKDC, PTPN11, QSER1, RAB23, RAD23B, RASSF8, RBFOX2, RDX, RIF1, ROCK2, RPRD1A,
SACS, SCD, SELENOI, SKIC3, SLC30A9, SMAD5, SMC2, SPIRE1, TASOR2, TCAF1, TEAD1, TMEM237, TMTC3, TNPO1, TOMM70, TRIM37, UBE3A, UTP20, XPO1, XPOT, YES1, YWHAG, ZFR, ZFYVE9, ZMYM4,
ZNF664
